microRNA set: RNF216
Species: Homo sapiens
Database: miEAA, NPInter mature

microRNAs (2):
- hsa-miR-296-3p
- hsa-miR-455-3p
